mRNA_SALL4_19796622
Homo sapiens, Harmonizome dataset ESCAPE Omics Signatures of Genes and Proteins for Stem Cells

Study: PMID:19796622
Set type: PubMedID
Association: gene-PubMedID associations by PubMedID of publication reporting gene signature
Measurement: association by data aggregation

Positive association (439):
PLEKHG1, WFDC9, LIPH, COL24A1, SLC39A12, FANCD2, ERC2, NUAK2, PPP1R16B, AGRP, TFAP2C, IL7R, RBMY1A1, TMEM51, TMEM44, RASSF4, MPZL3, CA14, PAQR6, GDF15, PDGFB, HOXD9, DRC3, HTR3A, SERPINA5,
CNGA3, TICAM2, ZNF689, STMN3, MGP, LRMDA, ONECUT1, OR51I2, FAM169BP, SH3RF2, TEAD4, STARD8, C11orf52, AURKC, SCGB3A1, EXTL1, CARD10, KLK7, TRIM47, RNF135, HOXB13, PLA2G2E, LRCOL1, SPIC, BMP7,
ITGA1, UNC13D, SLC40A1, ETNK2, PRR15L, CCN5, PRSS22, LRCH1, SLC5A11, ASIC2, SCNN1B, SLC23A3, NSG2, CUBN, ACOXL, C1QTNF9, PBLD, SAMD5, SLC15A1, FAM81A, GDAP1L1, TIAM2, CDC42EP4, PLAGL1, NXPH3,
GGT5, ADAMTS14, TCAM1P, MCAM, HLF, BLNK, PYGL, RAB19, HS3ST6, TRPV4, OBSCN, CALML4, RAI1, CKB, LRRN4, VILL, S100G, HBE1, TTLL3, CAPN5, CLIP2, SEC16B, ZYG11A, TAP2, NRP2,
CLNK, ALOX12P2, CPVL, ALKAL1, TMEM229A, PORCN, APOL2, PPFIBP2, CASZ1, CKMT2, PRICKLE1, GFRA3, TFEC, NKAIN4, CD40, SLC6A16, KLHL21, CLCA4, TBX4, PCDHA3, LRRIQ4, CLDN5, KRT15, FXYD4, LOC102723903,
SLC60A1, CABP1, LAX1, JCAD, MEOX1, P2RY6, FAM151B, PFKP, ABCB10, INHBB, KLHL6, MYL7, LRTM2, XKR4, GDPD3, SERINC5, PADI4, C9orf152, CFC1, CYP19A1, USP36, TMEM213, OR6B3, UPK3B, FGF19,
CXCL12, PTGER2, S100A6, IKBKE, FGF16, MX2, MPP4, URGCP, CFAP144P1, FOXB2, FGF5, LAD1, IRGM, PIWIL2, COL9A2, MUC4, TAC1, PCP4, ZMYND10, SLC6A7, TIE1, MBP, TTC22, OSM, TIMP3,
EMX2, ICA1, CRISPLD2, LXN, RAP1GAP2, CPLX2, STAT4, CREG2, WFDC2, SCARF1, DRD1, NEURL3, CPNE5, PADI2, TRIM36, PLA2G4E, LRFN2, PTGDS, SLC16A5, CLCN5, NIPAL1, ITGB3, TIPE2, CPZ, PRRT3,
GIP, SERPING1, GGT7, SLC38A3, PLCXD1, RNF182, SLC17A9, SH2D3C, GMFG, TAL2, RHBDL3, COL13A1, GABRP, SIGLEC5, P3H3, IL17RE, ANKK1, CBFA2T3, MFNG, HSPB2, ADIPOQ, IDO2, SPSB4, CD207, PTPN7,
KRT6A, SLC25A4, LYZL4, NFE2L3, EVA1A, GLRX, KLB, GTF2A1L, SLC32A1, GBP5, C4A, CTSW, LEFTY2, ARHGEF28, NOD2, RTP4, CCR6, S100A3, KLK6, KLF2, PDK4, NR1I3, HESX1, CYSRT1, LOC102723899,
MAPK4, DYNC1I1, TIMP4, RUNDC3A, FAM53B, N4BP3, KRT9, DPPA3, CFAP157, GNGT1, PAPSS2, VASH1, TFF3, SLC19A3, PCP4L1, RASL10A, H6PD, SPECC1, TM4SF5, TDH, CHCT1, GLYAT, BATF2, ZNF296, HS3ST4,
SLC27A5, BDKRB2, KAZN, KRT17, IDO1, WNT8B, PDLIM2, USP17L5, PTGS1, CASQ2, LTC4S, CCER1, PSMB8, TMEM252, EVX1, NOTCH4, CCL17, KLK3, KRT23, S100A13, HOXA6, AQP9, TMEM191C, PROM2, CLCNKB,
CDC42EP2, CRISP1, CDH3, TTYH2, PCDH15, JAKMIP1, NRARP, FUT2, GPR20, TFCP2L1, TIPE3, C1orf54, GNG13, NANOS3, PDE4A, PDLIM4, NEUROD1, KRT79, KIF28P, OR1I1, ACP3, KRT16, EDN2, RBM41, CD37,
RBM47, RBP1, HSD11B1, FAM78A, ADAM19, MOBP, MAML3, OTUD7A, CSRP1, KCNS3, AMN, FLT4, C10orf53, SORL1, KLK8, NEK5, PMAIP1, THEMIS, SALL4, FXYD6, CYP26A1, IQCF5, LY6G6E, LMTK2, ELF5,
TMPRSS6, TMPRSS5, MFRP, HS3ST3B1, AMELX, MYBPC3, BTBD17, MEG8, ABAT, RMRP, EREG, MYRFL, ATP6V1C2, JAK3, PLCD4, SLC4A1, GJB1, KLHDC7A, PSORS1C2, TRIM2, WNT3A, NPY, CNKSR2, TRH, GHRL,
E2F7, CFAP299, RASGEF1A, LMCD1, SLC5A5, VEGFA, FRAT1, NRSN1, TRIM14, DNAI7, PPP1R26, NOBOX, PRSS47P, RAB3IL1, PLCD1, AMY2A, ACKR3, TTC7A, THRSP, NAAA, LSMEM1, SOHLH1, LANCL3, SORBS3, CRYBA1,
HRCT1, TTLL8, KLK5, CASR, PTPRU, CAGE1, LNX1, CD276, CPA5, KCNQ4, SLCO2B1, STRA8, THEM5, CPSF4L, CIITA, ROBO4, GABRA1, PAQR5, INSYN1, KIF13B, SEMA6A, BCL2L14, RCAN2, RMI2, CABP2,
CDC50B, MYBPC1, KRT12, BST1, ST6GALNAC2, TAAR8, TNNT3, CD52, RGS16, UBXN11, SOSTDC1, ASPRV1, CAV2, CHRDL1

Negative association (484):
A2M, AADAC, AADACL2, AADAT, AARD, ABLIM3, ABO, ACAD8, ADAM22, ADGRG4, AFF3, AGXT, AIM2, AIRE, AK3, AKAP10, AKAP14, ALDH1A2, ALK, ALOX15, AMFR, ANG, ANK2, ANKRD44, ANXA1,
ANXA10, AOX1, APOBEC2, APOD, ARHGEF9, ARK2C, ARL6IP6, ARMCX3, ARSI, ART1, ART5, ASPA, ASXL3, ASZ1, ATP12A, ATP1A4, ATP1B2, B3GNT5, BARX1, BATF, BCL11A, BCL11B, BCL2L10, BCL2L15, BLTP1,
BNC2, BRSK2, BTLA, C11orf87, C16orf89, C1QTNF5, C21orf91, C2orf72, CABS1, CACNA2D1, CACNG4, CALCRL, CAPN3, CAPS2, CCDC136, CCDC154, CCDC198, CCDC82, CCDC89, CCL25, CD46, CDH17, CDH2, CDH9, CDK15,
CDKL1, CDKN1C, CDRT4, CFAP206, CHRNA1, CLCA3P, CLDN1, CLEC2D, CLXN, COCH, COL14A1, COL23A1, COL25A1, COPS3, CPED1, CPM, CPS1, CRIP3, CRISPLD1, CRYGC, CTHRC1, CXCL5, CYP1B1, CYP2S1, CYP3A7,
CYP4F12, CYSLTR1, DAAM2, DCST1, DEFA1, DEFA3, DEFA4, DEFA6, DIRAS2, DLEU7, DMRT1, DMRT3, DMRTA2, DNAH6, DNAH8, DNAH9, DNAJB13, DNASE1, DNMT3L, DOCK10, DPP4, DSC2, DTNA, DUSP29, DYNLT5,
EBF1, EFHD1, EGFL6, EMP1, EN1, EN2, ENOX2, EPHA7, ESR1, ESRRG, FABP7, FADS3, FAM217B, FAM221B, FAM3D, FBN2, FBP1, FBXL21P, FBXO16, FGA, FGF10, FGF14, FGF20, FGL2, FIGN,
FOXA1, FOXC1, FOXD1, FRAS1, FRMD3, FSIP1, FST, FSTL1, FSTL5, FUT9, FXYD1, FZD1, FZD3, GABRA3, GABRA4, GABRR1, GALNT3, GALR2, GATA3, GBP1, GBP3, GCM2, GDF10, GLRA2, GNA14,
GPC6, GPM6A, GPM6B, GPR27, GPR83, GRID2, GSTT2, GULP1, HAL, HAS2, HECW1, HHIP, HMX2, HMX3, HOXA3, HOXB8, HOXD1, HOXD8, HSBP1L1, HSD17B2, HTR1B, ICOSLG, ID1, ID2, IFIH1,
IFIT2, IFNA13, IFNG, IKZF2, IL13RA1, IL17B, IL18, IL36B, IL36R, ILDR1, ILDR2, INSM1, IRAK3, ISL1, ITGA11, ITGAM, JPH1, KCNA1, KCNAB3, KCNE2, KCNJ3, KCNK12, KCNK4, KCNMA1, KCNMB4,
KIAA1549L, KIF27, KLF14, KLHL1, KLHL23, KLHL40, KNG1, KY, LACC1, LAMA1, LAMC2, LAYN, LCE3B, LCN8, LDB2, LGI1, LIMS2, LOC728763, LONRF2, LRP2, LRP8, LRRC3, LRRIQ1, LRRK1, LRRK2,
LRRN1, LY96, MAGEE2, MAML2, MAP3K8, MEOX2, METTL24, MLC1, MMD2, MRAS, MRC1, MRC2, MRPS25, MS4A14, MUC13, MYOT, NAALAD2, NAP1L5, NEUROG2, NKX2-2, NKX2-4, NKX6-2, NLRC4, NPR3, NPTX1,
NQO1, NR0B1, NR1H4, NR2C1, NR3C2, NR4A2, NR5A2, NRXN1, NTRK2, NUDT10, NUDT12, NXF2, NXT2, OAS2, OCLN, OLFML2B, OLIG3, OPRL1, OPTN, OR2AG2, OR52N4, OR7A5, OR8D1, PARP14, PARP8,
PAX3, PCDH17, PCDH18, PCDHB11, PCSK9, PCYT1B, PDE1A, PDE3B, PDE4B, PDGFC, PDPN, PFN2, PGM5, PKLR, PLA2G10, PLA2G7, PLAUR, PLCL2, PLCXD3, PLEK, PLPP3, PLS3, POF1B, POU4F3, POU6F1,
PPARA, PPFIA2, PPP2R2B, PRAP1, PRDM13, PRKCE, PRKCQ, PRKG1, PRLR, PRSS35, PTCHD4, PTF1A, PTGDR, PTGER4, PTN, PTPN20, PTPRD, PTPRM, RAB31, RAB9B, RADX, RALGPS1, RAPGEF4, RDH8, REL,
RESP18, RGS20, RNASE4, RNF152, RNF217, RNF32, RPRM, RRAGD, RTN1, RUNX2, RYR2, RYR3, SACK1B, SALL1, SALL3, SCIN, SCN2B, SCN3A, SCN9A, SCNN1G, SDK1, SEZ6, SFMBT1, SFTPD, SH2D1A,
SH3BGRL, SHANK1, SHBG, SHROOM2, SIX5, SKIL, SLC13A4, SLC1A1, SLC25A24, SLC2A4, SLC30A10, SLC35F5, SLC5A7, SLC6A1, SLC9A2, SLCO4C1, SLFN12L, SLITRK3, SLITRK5, SMARCA1, SMIM1, SNCAIP, SNED1, SNTB1, SNX24,
SORBS2, SOX1, SOX11, SOX3, SOX6, SOX7, SP5, SP8, SPATA22, SPATA45, SPDYA, SPINK7, SPTA1, SRGAP3, SRRM3, SSX9P, ST6GALNAC5, ST8SIA4, ST8SIA5, ST8SIA6, STEAP2, STK32B, STPG1, STPG3, STRN,
SYCP1, SYPL2, SYT16, TAL1, TBC1D9, TBX1, TBX18, TCEAL5, TCERG1L, TCIM, TEK, TEX12, TGFB1I1, TLR5, TLX3, TMEM45A, TMEM47, TMEM64, TMPRSS11D, TMTC2, TNFAIP6, TOX3, TPH2, TRIB2, TRIM16,
TRIM38, TRIM43B, TRIML2, TRPC3, TRPS1, TRPV2, TRPV5, TSHB, TSPAN12, TSPAN6, TTN, TWIST2, UBE2B, UGDH, UHMK1, UNC79, UPRT, USP26, USP9Y, VPS13A, VWA5B2, WDR17, WDR5B, XDH, XKR7,
ZBTB33, ZDHHC15, ZG16, ZIC2, ZMAT4, ZNF423, ZNF443, ZNF618, ZXDB
